Compound: BZATP
Species: Homo sapiens
Database: DGIdb

Targets (5):
- P2RX7 (purinergic receptor P2X 7): agonist; GuideToPharmacology
- P2RY11 (purinergic receptor P2Y11): agonist; GuideToPharmacology
- P2RX4 (purinergic receptor P2X 4): agonist; GuideToPharmacology
- P2RX1 (purinergic receptor P2X 1): agonist; GuideToPharmacology
- P2RX3 (purinergic receptor P2X 3): agonist; GuideToPharmacology
